stereocilium (GO:0032420)
Homo sapiens, miEAA, GO Annotations indirect mature

microRNAs (150):
- hsa-miR-4271
- hsa-miR-144-3p
- hsa-miR-4709-5p
- hsa-miR-3124-3p
- hsa-miR-4260
- hsa-miR-4451
- hsa-miR-512-3p
- hsa-miR-181c-5p
- hsa-miR-4314
- hsa-miR-124-3p
- hsa-miR-4747-5p
- hsa-miR-320a-3p
- hsa-miR-25-3p
- hsa-miR-6867-5p
- hsa-miR-493-3p
- hsa-miR-484
- hsa-miR-181a-5p
- hsa-miR-4659a-3p
- hsa-miR-93-5p
- hsa-miR-520a-3p
- hsa-miR-215-5p
- hsa-miR-6860
- hsa-miR-5572
- hsa-miR-7152-5p
- hsa-miR-612
- hsa-miR-6780b-5p
- hsa-miR-6807-5p
- hsa-miR-6808-3p
- hsa-miR-4677-3p
- hsa-miR-4732-3p
- hsa-miR-106b-5p
- hsa-miR-5590-3p
- hsa-miR-106a-5p
- hsa-miR-3924
- hsa-miR-26b-5p
- hsa-miR-591
- hsa-miR-615-3p
- hsa-miR-8082
- hsa-miR-412-3p
- hsa-miR-142-5p
- hsa-miR-181b-5p
- hsa-miR-203a-5p
- hsa-miR-4659b-3p
- hsa-miR-501-5p
- hsa-miR-892c-5p
- hsa-miR-302b-3p
- hsa-miR-1260a
- hsa-miR-577
- hsa-miR-16-1-3p
- hsa-miR-335-5p
- hsa-miR-7978
- hsa-miR-3974
- hsa-miR-520c-3p
- hsa-miR-744-3p
- hsa-miR-543
- hsa-miR-7973
- hsa-miR-3187-5p
- hsa-miR-5196-5p
- hsa-miR-6810-5p
- hsa-miR-6832-5p
- hsa-miR-137-3p
- hsa-miR-186-5p
- hsa-miR-568
- hsa-miR-718
- hsa-miR-493-5p
- hsa-miR-10a-5p
- hsa-miR-155-5p
- hsa-miR-6778-3p
- hsa-miR-2110
- hsa-miR-23b-3p
- hsa-miR-3074-5p
- hsa-miR-4437
- hsa-miR-532-3p
- hsa-miR-6790-3p
- hsa-miR-6818-5p
- hsa-miR-181d-5p
- hsa-miR-192-5p
- hsa-miR-98-5p
- hsa-miR-6857-5p
- hsa-miR-519d-3p
- hsa-miR-572
- hsa-miR-153-5p
- hsa-miR-4725-3p
- hsa-miR-6819-3p
- hsa-miR-378g
- hsa-miR-373-3p
- hsa-miR-133a-5p
- hsa-miR-23a-3p
- hsa-miR-4684-3p
- hsa-miR-520b-3p
- hsa-miR-379-5p
- hsa-miR-17-5p
- hsa-miR-1-3p
- hsa-miR-216b-3p
- hsa-miR-1277-5p
- hsa-miR-1178-3p
- hsa-miR-3609
- hsa-miR-6877-3p
- hsa-miR-302e
- hsa-miR-6875-3p
- hsa-miR-6821-3p
- hsa-miR-340-5p
- hsa-miR-302c-3p
- hsa-miR-6131
- hsa-miR-377-3p
- hsa-miR-6749-3p
- hsa-miR-296-3p
- hsa-miR-5189-5p
- hsa-miR-130a-5p
- hsa-miR-21-5p
- hsa-miR-4534
- hsa-miR-520e-3p
- hsa-miR-455-3p
- hsa-miR-589-3p
- hsa-miR-92a-3p
- hsa-miR-4262
- hsa-miR-3121-5p
- hsa-miR-302d-3p
- hsa-miR-1285-3p
- hsa-miR-4650-3p
- hsa-miR-129-5p
- hsa-miR-1914-5p
- hsa-miR-302a-3p
- hsa-miR-3529-5p
- hsa-miR-526b-3p
- hsa-miR-4486
- hsa-miR-20b-5p
- hsa-miR-6763-5p
- hsa-miR-6754-3p
- hsa-miR-6837-3p
- hsa-miR-4796-3p
- hsa-miR-374a-5p
- hsa-miR-20a-5p
- hsa-miR-3150a-3p
- hsa-miR-450a-2-3p
- hsa-miR-5011-5p
- hsa-miR-138-5p
- hsa-miR-5003-5p
- hsa-miR-190a-3p
- hsa-miR-3650
- hsa-miR-548ah-5p
- hsa-miR-4674
- hsa-miR-1260b
- hsa-miR-23c
- hsa-miR-126-3p
- hsa-miR-552-5p
- hsa-miR-520d-3p
- hsa-miR-606
- hsa-miR-372-3p
- hsa-miR-1224-3p
